# secretory granule lumen

Organism: Homo sapiens
Source: Gene Ontology annotations
Aspect: cellular component
Evidence codes: IDA direct assay; IEA electronic annotation; ISS sequence or structural similarity; TAS traceable author statement

The volume enclosed by the membrane of a secretory granule.

Genes annotated directly (7):
- SERPINI1 (serpin family I member 1): located in, IEA
- HSP90AA1 (heat shock protein 90 alpha family class A member 1): located in, TAS; IEA
- DBH (dopamine beta-hydroxylase): located in, IDA PMID:7961964; TAS; IEA
- HSP90AB3P (heat shock protein 90 alpha family class B member 3, pseudogene): located in, IEA
- PCSK1 (proprotein convertase subtilisin/kexin type 1): located in, TAS; IEA
- GRP (gastrin releasing peptide): located in, ISS
- HSP90AB1 (heat shock protein 90 alpha family class B member 1): located in, TAS; IEA

Genes annotated directly: located in, TAS (110):
- GYG1 (glycogenin 1)
- CAT (catalase)
- HUWE1 (HECT, UBA and WWE domain containing E3 ubiquitin protein ligase 1)
- GPI (glucose-6-phosphate isomerase)
- PSMD11 (proteasome 26S subunit, non-ATPase 11)
- PSMD14 (proteasome 26S subunit, non-ATPase 14)
- ROCK1 (Rho associated coiled-coil containing protein kinase 1)
- APAF1 (apoptotic peptidase activating factor 1)
- VCL (vinculin)
- DERA (deoxyribose-phosphate aldolase)
- CCT8 (chaperonin containing TCP1 subunit 8)
- ADM (adrenomedullin)
- ALDOC (aldolase, fructose-bisphosphate C)
- NME2 (NME/NM23 nucleoside diphosphate kinase 2)
- PAFAH1B2 (platelet activating factor acetylhydrolase 1b catalytic subunit 2)
- PDXK (pyridoxal kinase)
- ACTR1B (actin related protein 1B)
- APOA1 (apolipoprotein A1)
- PSMD2 (proteasome 26S subunit ubiquitin receptor, non-ATPase 2)
- EEF2 (eukaryotic translation elongation factor 2)
- PSMD13 (proteasome 26S subunit, non-ATPase 13)
- INS (insulin)
- PSMA5 (proteasome 20S subunit alpha 5)
- IMPDH1 (inosine monophosphate dehydrogenase 1)
- PSMB1 (proteasome 20S subunit beta 1)
- PSMD3 (proteasome 26S subunit, non-ATPase 3)
- GDI2 (GDP dissociation inhibitor 2)
- C3 (complement C3)
- COMMD9 (COMM domain containing 9)
- AHSG (alpha 2-HS glycoprotein)
- S100A9 (S100 calcium binding protein A9)
- HSPA8 (heat shock protein family A (Hsp70) member 8)
- DDX3X (DEAD-box helicase 3 X-linked)
- SERPINA3 (serpin family A member 3)
- PPIE (peptidylprolyl isomerase E)
- MAPK14 (mitogen-activated protein kinase 14)
- SCG3 (secretogranin III)
- PPIA (peptidylprolyl isomerase A)
- PGAM1 (phosphoglycerate mutase 1)
- ARHGAP9 (Rho GTPase activating protein 9)
- PNP (purine nucleoside phosphorylase)
- OSTF1 (osteoclast stimulating factor 1)
- COTL1 (coactosin like F-actin binding protein 1)
- NFKB1 (nuclear factor kappa B subunit 1)
- SRP14 (signal recognition particle 14)
- ATG7 (autophagy related 7)
- AMPD3 (adenosine monophosphate deaminase 3)
- EEF1A1 (eukaryotic translation elongation factor 1 alpha 1)
- CSNK2B (casein kinase 2 beta)
- MVP (major vault protein)
- XRCC5 (X-ray repair cross complementing 5)
- S100A12 (S100 calcium binding protein A12)
- FGR (FGR proto-oncogene, Src family tyrosine kinase)
- PSMD12 (proteasome 26S subunit, non-ATPase 12)
- ALDOA (aldolase, fructose-bisphosphate A)
- DYNLT1 (dynein light chain Tctex-type 1)
- POMC (proopiomelanocortin)
- ARPC5 (actin related protein 2/3 complex subunit 5)
- ALAD (aminolevulinate dehydratase)
- GCG (glucagon)
- EPX (eosinophil peroxidase)
- PSMB7 (proteasome 20S subunit beta 7)
- DEFA5 (defensin alpha 5)
- DBNL (drebrin like)
- CSTB (cystatin B)
- S100A11 (S100 calcium binding protein A11)
- FCN1 (ficolin 1)
- A1BG (alpha-1-B glycoprotein)
- PSMD7 (proteasome 26S subunit, non-ATPase 7)
- ALOX5 (arachidonate 5-lipoxygenase)
- MIF (macrophage migration inhibitory factor)
- HK3 (hexokinase 3)
- AGL (amylo-alpha-1,6-glucosidase and 4-alpha-glucanotransferase)
- PSMC3 (proteasome 26S subunit, ATPase 3)
- PSMC2 (proteasome 26S subunit, ATPase 2)
- GSN (gelsolin)
- VCP (valosin containing protein)
- GSTP1 (glutathione S-transferase pi 1)
- PSMA2 (proteasome 20S subunit alpha 2)
- PSMD6 (proteasome 26S subunit, non-ATPase 6)
- HSPA6 (heat shock protein family A (Hsp70) member 6)
- SERPINB1 (serpin family B member 1)
- S100A8 (S100 calcium binding protein A8)
- ARHGAP45 (Rho GTPase activating protein 45)
- CRISPLD2 (cysteine rich secretory protein LCCL domain containing 2)
- CTSH (cathepsin H)
- CAB39 (calcium binding protein 39)
- PFKL (phosphofructokinase, liver type)
- CFD (complement factor D)
- HMGB1 (high mobility group box 1)
- PKM (pyruvate kinase M1/2)
- GHRL (ghrelin and obestatin prepropeptide)
- BIN2 (bridging integrator 2)
- CAND1 (cullin associated and neddylation dissociated 1)
- GMFG (glia maturation factor gamma)
- PYGL (glycogen phosphorylase L)
- PRDX4 (peroxiredoxin 4)
- CYFIP1 (cytoplasmic FMR1 interacting protein 1)
- CDA (cytidine deaminase)
- GHDC (GH3 domain containing)
- S100P (S100 calcium binding protein P)
- XRCC6 (X-ray repair cross complementing 6)
- GIP (gastric inhibitory polypeptide)
- PYCARD (PYD and CARD domain containing)
- TF (transferrin)
- IMPDH2 (inosine monophosphate dehydrogenase 2)
- C1orf35 (chromosome 1 open reading frame 35)
- APRT (adenine phosphoribosyltransferase)
- PGM2 (phosphoglucomutase 2)
- IDH1 (isocitrate dehydrogenase (NADP(+)) 1)

Further genes annotated to more specific terms (208):
A2M, ACAA1, ACLY, ACTN1, ACTN2, ACTN4, ACTR10, ACTR2, ADA2, AGA, ALB, ANXA2, AOC1, APOH, APOOL, APP, ARG1, ARMC8, ARSA, ARSB, AZU1, B2M, BPI, C6orf120, CAMP,
CANT1, CAP1, CCT2, CDC37L1, CEP290, CFP, CHI3L1, CHIT1, CLEC3B, CLU, CNN2, CPPED1, CRACR2A, CREG1, CRISP3, CTSA, CTSC, CTSD, CTSG, CTSW, CTSZ, CXCL1, CYB5R3, CYRIB, DEFA1,
DEFA3, DEFA4, DNAJC3, DNASE1L1, DOCK2, DPP7, DSN1, DYNC1H1, ECM1, EGF, ELANE, ERP44, F13A1, F5, F8, FABP5, FAF2, FAM3C, FERMT3, FGA, FGB, FGG, FN1, FOLR3, FRK,
FTL, FUCA1, FUCA2, GALNS, GAS6, GCA, GGH, GLA, GLB1, GM2A, GNS, GRN, GSDMD, GTPBP2, GUSB, HCRT, HEBP2, HEXB, HGF, HP, HPSE, HRG, HRNR, IGF1, IGF2,
ILF2, ISLR, IST1, ITIH3, ITIH4, JUP, KNG1, KPNB1, LCN2, LEFTY2, LGALS3BP, LRG1, LRRC7, LTF, LYZ, MAGED2, MAN2B1, MAPK1, MMP8, MMRN1, MNDA, MPO, NAPRT, NEU1, NHLRC2,
NHLRC3, NIT2, NPC2, OLA1, OLFM4, ORM1, ORM2, OSCAR, PA2G4, PADI2, PCYOX1L, PDGFA, PDGFB, PDYN, PENK, PF4, PGLYRP1, PLAC8, PLG, PPBP, PRDX6, PRG3, PRKCD, PROS1, PRSS2,
PRSS57, PRTN3, PSMD1, PTGES2, PTPN6, PTX3, PYGB, QPCT, QSOX1, RAB27A, RARRES2, RETN, RNASE2, RNASE3, RNASET2, S100A7, SCCPDH, SDCBP, SELENOP, SERPINA1, SERPINA4, SERPINB3, SERPINE1, SERPINF2, SERPING1,
SLPI, SPACA7, SPARC, SPP2, SPTAN1, SRGN, STK11IP, TCN1, TEX264, TGFB1, TGFB2, TGFB3, THBS1, TIMP1, TIMP2, TIMP3, TMSB4X, TOLLIP, TOR4A, TRAPPC1, TTR, TUBB, TUBB4B, TXNDC5, UNC13D,
VAT1, VEGFA, VEGFB, VEGFC, VEGFD, VPS13A, VTI1B, VWF

Identifier: GO:0034774
Parent terms: is a cytoplasmic vesicle lumen; part of secretory granule
Child terms with annotated genes: platelet dense granule lumen (14); platelet alpha granule lumen (67); chromaffin granule lumen (2); azurophil granule lumen (90); specific granule lumen (62); acrosomal lumen (1); dense core granule lumen (6)
